portal vein thrombosis
Mus musculus, Alliance of Genome Resources disease annotations

A hepatic vascular disease that is characterized by a blood clot that forms within the hepatic portal vein.

Identifier: DOID:11695
Parent terms: is a hepatic vascular disease; is a Venous Thrombosis
Evidence codes: IEA electronic annotation

Associated genes (4):
- Serpine1 (serine (or cysteine) peptidase inhibitor, clade E, member 1): implicated via orthology, IEA based on SERPINE1 (Hsa)
- F2 (coagulation factor II): marker via orthology, IEA based on F2 (Hsa)
- Mthfr (methylenetetrahydrofolate reductase): implicated via orthology, IEA based on MTHFR (Hsa)
- Igf1r (insulin-like growth factor I receptor): implicated via orthology, IEA based on IGF1R (Hsa)
